LINC02580
Homo sapiens, Enrichr library lncHUB lncRNA Co-Expression

Set type: genes whose expression correlates most with the named gene across public RNA-seq samples
Resource: https://amp.pharm.mssm.edu/lnchub/

Genes (100):
- ACAP1 (ArfGAP with coiled-coil, ankyrin repeat and PH domains 1)
- ADA (adenosine deaminase)
- ADH1A (alcohol dehydrogenase 1A (class I), alpha polypeptide)
- ADH1B (alcohol dehydrogenase 1B (class I), beta polypeptide)
- ADH4 (alcohol dehydrogenase 4 (class II), pi polypeptide)
- ADRA1A (adrenoceptor alpha 1A)
- AIF1 (allograft inflammatory factor 1)
- ARHGAP9 (Rho GTPase activating protein 9)
- ARMH1 (armadillo like helical domain containing 1)
- C6 (complement C6)
- C8A (complement C8 alpha chain)
- C9 (complement C9)
- CA5A (carbonic anhydrase 5A)
- CBFA2T3 (CBFA2/RUNX1 partner transcriptional co-repressor 3)
- CCDC88B (coiled-coil and HOOK domain protein 88B)
- CCL14 (C-C motif chemokine ligand 14)
- CCL15-CCL14 (CCL15-CCL14 readthrough (NMD candidate))
- CD1D (CD1d molecule)
- CD2 (CD2 molecule)
- CD247 (CD247 molecule)
- CD302 (CD302 molecule)
- CD3D (CD3 delta subunit of T-cell receptor complex)
- CD3E (CD3 epsilon subunit of T-cell receptor complex)
- CD6 (CD6 molecule)
- CD7 (CD7 molecule)
- CDO1 (cysteine dioxygenase type 1)
- CEACAM4 (CEA cell adhesion molecule 4)
- CEBPE (CCAAT enhancer binding protein epsilon)
- CIDEB (cell death inducing DFFA like effector b)
- CLDND2 (claudin domain containing 2)
- CLEC1B (C-type lectin domain family 1 member B)
- CUTC (cutC copper transporter)
- CXorf65 (chromosome X open reading frame 65)
- CYP2C18 (cytochrome P450 family 2 subfamily C member 18)
- DEF6 (DEF6 guanine nucleotide exchange factor)
- DNASE1L3 (deoxyribonuclease 1L3)
- ECM2 (extracellular matrix protein 2)
- FUOM (fucose mutarotase)
- FXYD1 (FXYD domain containing ion transport regulator 1)
- GMFG (glia maturation factor gamma)
- GRAP2 (GRB2 related adaptor protein 2)
- GRK7 (G protein-coupled receptor kinase 7)
- HCST (hematopoietic cell signal transducer)
- HP (haptoglobin)
- HPR (haptoglobin-related protein)
- ICAM3 (intercellular adhesion molecule 3)
- IDNK (IDNK gluconokinase)
- KCNK7 (potassium two pore domain channel subfamily K member 7)
- KRT9 (keratin 9)
- LAT (linker for activation of T cells)
- LCAT (lecithin-cholesterol acyltransferase)
- LCK (LCK proto-oncogene, Src family tyrosine kinase)
- LRRC28 (leucine rich repeat containing 28)
- MFNG (MFNG O-fucosylpeptide 3-beta-N-acetylglucosaminyltransferase)
- MOGAT2 (monoacylglycerol O-acyltransferase 2)
- MT1X (metallothionein 1X)
- MYO18A (myosin XVIIIA)
- NAT2 (N-acetyltransferase 2)
- NFATC3 (nuclear factor of activated T cells 3)
- NOP9 (NOP9 nucleolar protein)
- PDLIM2 (PDZ and LIM domain 2)
- PLGLB1 (plasminogen like B1)
- PLGLB2 (plasminogen like B2)
- PLSCR4 (phospholipid scramblase 4)
- PPP1R1C (protein phosphatase 1 regulatory inhibitor subunit 1C)
- PRAM1 (PML-RARA regulated adaptor molecule 1)
- PSTPIP1 (proline-serine-threonine phosphatase interacting protein 1)
- PTCRA (pre T cell antigen receptor alpha)
- PTPN7 (protein tyrosine phosphatase non-receptor type 7)
- PTX4 (pentraxin 4)
- PVRIG (PVR related immunoglobulin domain containing)
- RAB37 (RAB37, member RAS oncogene family)
- RAC2 (Rac family small GTPase 2)
- RASAL3 (RAS protein activator like 3)
- RASGRP2 (RAS guanyl releasing protein 2)
- RCSD1 (RCSD domain containing 1)
- RGPD1 (RANBP2 like and GRIP domain containing 1)
- RGPD2 (RANBP2 like and GRIP domain containing 2)
- S1PR4 (sphingosine-1-phosphate receptor 4)
- SAA2-SAA4 (SAA2-SAA4 readthrough)
- SAA4 (serum amyloid A4, constitutive)
- SASH3 (SAM and SH3 domain containing 3)
- SELPLG (selectin P ligand)
- SEPTIN1 (septin 1)
- SLA (Src like adaptor)
- SLC25A20 (solute carrier family 25 member 20)
- SLC25A25 (solute carrier family 25 member 25)
- STARD5 (StAR related lipid transfer domain containing 5)
- TBC1D10C (TBC1 domain family member 10C)
- TIPE2 (TNF alpha induced protein 8 like 2)
- TMC8 (transmembrane channel like 8)
- TMEM131L (transmembrane 131 like)
- TMIGD2 (transmembrane and immunoglobulin domain containing 2)
- TRAF3IP3 (TRAF3 interacting protein 3)
- TTC36 (tetratricopeptide repeat domain 36)
- UBASH3A (ubiquitin associated and SH3 domain containing A)
- VAV1 (vav guanine nucleotide exchange factor 1)
- WAS (WASP actin nucleation promoting factor)
- ZAP70 (zeta chain of T cell receptor associated protein kinase 70)
- ZFP36L2 (ZFP36 like 2 zinc finger CCCH-type)
